resolution of mitotic recombination intermediates
Sus scrofa, Gene Ontology annotations

The cleavage and rejoining of intermediates, mitotic recombination to produce two intact molecules in which genetic material has been exchanged.

Identifier: GO:0071140
Parent terms: is a resolution of DNA recombination intermediates; part of mitotic recombination
Aspect: biological process
Evidence codes: IBA biological aspect of ancestor; IEA electronic annotation

Genes annotated directly (4):
- EME1 (essential meiotic structure-specific endonuclease 1): involved in, IEA
- GEN1 (GEN1 Holliday junction 5' flap endonuclease): involved in, IEA
- MUS81 (MUS81 structure-specific endonuclease subunit): involved in, IEA
- XRCC3 (X-ray repair cross complementing 3): involved in, IBA; IEA
